Organism: Homo sapiens
Source: GTRD 20.06
Method: at least one ChIP-seq meta-cluster of the factor in the promoter, -1000 to +100 bp from the transcription start site

Bound genes (1180):
ENSG00000258790, RASSF1, PNPLA8, WNK1, TRIM41, PDK1, MRPS31, HACD3, TRIB1, CCDC107, RNY4P10, ATP6V1D, RNU11, LGR5, POLR1F, ARL6IP6, C2, ALG10B, GPD2, ZBED8L, CALU, GAS5, AC092171.4, IP6K2, C4BPB,
MIR375, OLA1, HEATR1, MDM4, ETV4, SLC25A25, STK10, PDK4, AC123595.2, ORMDL1, AC002128.2, MIR4638, STX16-NPEPL1, MORF4L1, PRORP, SNORD118, MEP1A, CCDC28A-AS1, NR2F1, NUDT17, AL451085.1, CUL5, THAP7, EML6, GPR63,
COQ10B, AL356019.1, ACE2-DT, ZFHX3, F2, IPO11, TBX6, CFAP74, RCL1, STYK1, PLG, SNRPB2, LINC03064, CENPU, FEZF1, PARP9, ALKBH3, DOCK6, ENSG00000273184, GLRX, RMND1, FUS, Metazoa_SRP, CLDN7, LMBR1,
ZGRF1, CBY1, ENSG00000279840, TSLIG2, MRM3, EPS8, SPAG7, SGK1, TOMM40, KLF5, DCAF11, GUK1, NIBAN1, PSMA3-AS1, ZCCHC8, UGT2A3, LEAP2, CHCHD2, MRPL32, CNST, MED13, CCNP, SMG7-AS1, SPRY1, ENSG00000267395,
AC005154.4, MTMR11, GABARAP, FBXO34-AS1, SLC4A1AP, ENSG00000215110, PIWIL2, NUF2, TBC1D8, AC013546.1, C15orf61, MIR4437, MAGOHB, HCG20, UNK, DGAT2, WDR36, TIGD1, FARP2, HEATR5A-DT, NCBP2AS2, TMEM87A, MIR5696, FAM3B, SNORD13,
SNAP23, ESF1, SPCS1, STAT6, ENSG00000280151, ENSG00000230438, ZBED5-AS1, HAL, TFG, KRTAP3-1, SBDS, EFL1, ASGR2, GPRC5C, ENSG00000272772, SERPINE1, DCUN1D4, SLC45A4, RASSF1-AS1, TTR, VPS51, GATA4, AXIN2, HAPSTR1, FAM161A,
ZDHHC18, MMP15, ANGPTL8, F2RL1, HLCS, PRR14L, KDM4C, PNLIPRP1, ENSG00000232104, PART1, ARMC7, SNRPA, NCBP2, MEIS1, POU6F1, ADHFE1, RPGRIP1L, CCDC28A, ENSG00000261147, DDX54, AC133550.3, SEPTIN8, ENSG00000247324, APOF, MTRFR,
TF, LOX, ENSG00000248740, CERT1, CCL20, MATCAP2, BLOC1S2, PNPLA6, STX16, ENSG00000244255, ENSG00000111780, IMPA2, TNRC18, MRPS14, ENSG00000279407, RAB11FIP3, LOC101928053, ZNF501, ACSL6, DCXR, AC118553.1, ENSG00000256646, RAB5IF, SNAP25-AS1, MIGA2,
NEDD9, ACTMAP, PRMT3, AADACP1, HISLA, FAM186A, IRS1, ENSG00000267282, RBM28, KDM3A, PHF12, SIAH1, TBX3, PLK3, FXYD5, DNAJA3, SNORD49A, BRD2, ENSG00000260669, MOSPD3, ANKFY1, AC020931.1, PEF1, FKBP11, TBC1D9,
ENSG00000170919, PPP2R3C, ENSG00000264545, METTL25, LINC01144, ACKR2, EXOSC3, LAPTM4A, MYH9-DT, AL139286.2, CRNKL1, ENSG00000224579, MTSS1, F10, CACYBP, METTL15, CMBL, RBPJ, NIBAN3, CHMP1A, CUTC, ANAPC13, MOB4, PHF5A, RSRC2,
AC005180.2, ENTPD3-AS1, ENSG00000265401, RBMXL1, ENSG00000255508, SMAD3-AS1, MFSD11, GTF3C3, SACS, CCDC163, RPF1, RPS15A, HMG20A, KLHDC8B, DPAGT1, PDGFRB, TBX15, G6PC1, SMG1P3, PSD4, ZNF684, RNF130, EME2, DAPK2, ENSG00000226419,
TMED1, SERINC4, CHD6, SPATA33, HAX1, ENSG00000259242, TMEM79, TTLL13, CDK2AP2, LUCAT1, ADNP, FTO, ENSG00000270177, LSM8, INHBE, FOXN3, TUT1, VMP1, SRARP, ZBTB38, ENSG00000260782, IPO4, AC009269.5, SERPINF1, CGGBP1,
LUC7L2, AL513320.1, GANC, GPI, MAP3K8, HDLBP, LTBP1, RBM23, LINC02410, ACE2, LRCH4, ARHGEF1, METTL3, TOB2, RRS1-DT, ENSG00000260537, BUD31, STAT1, RNU4-2, ENSG00000224647, SIRT2, SGO2, ZFP62, ENSG00000272994, PDE4A,
EIF4G2, DNAI1, PWWP2A, RNF6, AC022511.1, THADA, TGFBI, FMC1, SPAG9, FBXO24, NRDE2, AOC4P, ENSG00000230337, C2CD5, KDM8, ROCK1, LOC100652758, ENSG00000171570, RASA1, SLC35A3, KANSL1, ADIPOR2, ARHGAP24, PRKAB2, PRPF3,
HPN, ENSG00000247844, ARID1A, DMXL2, ENSG00000255139, MIR5707, OSBP, APOA1, LINC00216, PPFIA3, MIR300, SCAMP2, LZTS3, LINC02889, COG6, NBEAL1, PIK3R1, RNF10, LOC105376805, GAPDH, ENSG00000271991, PI4K2A, DNAAF10, PRUNE2, RAB11A,
UBE2O, UBE2B, POLR2H, RNA5SP60, LDLR, SCN4A, PTCH1, VTN, WSB2, ARHGEF2-AS1, SSTR5, GLTPD2, SLC38A6, ZNF335, ALOXE3, ADK, RIF1, NXN, LINC01124, ENSG00000276470, PMS1, HEATR5B, UPP2-IT1, ZDHHC6, RUFY1,
TMEM106C, CLIC1, ENC1, DHRS11, IFTAP, RABGGTA, APOC3, FAM131B-AS2, SAE1, QTMAN, TSSC4, ELOA, SHFL, INTS12, ADAT2, DCPH1, DDX46, SLC39A4, ANLN, SGF29, ZNHIT3, ENSG00000278998, LYRM7, SEC23A-AS1, NDUFAF5,
LINC01635, EIF2B4, ENSG00000225407, AGO3, DDX50, ENSG00000267084, ENSG00000258539, AL031432.3, MPI, ENSG00000245750, FLYWCH2, ENSG00000254131, UAP1, RSRP1, AC107884.2, EIF4A2, NEURL4, AC127029.2, IFT25, AC114401.1, SREBF2, RMRP, PISD, SLC16A1, NABP1,
NFKBIA, QTRT2, LINC02418, TNFRSF21, UNC93B1, AGA, MPHOSPH9, TMEM186, HEATR5A, WDR6, Y_RNA, PSMA2, VARS2, FEZF1-AS1, TVP23B, AL161756.1, PCGF5, RNF14, DIP2B, GPRC5D-AS1, ENSG00000227028, MOGAT3, TMUB2, BBOX1, KIAA1328,
TCP11L2, RAB4B, RFX3, SMG5, ENSG00000251685, AC010976.1, IQCH-AS1, TFB2M, COL4A3, SPRED2, ENSG00000256164, TTC27, AC009812.1, TMEM18-DT, GMNN, PPOX, ZSCAN29, BPIFB2, CRK, FBXW11, SEC31A, SCARF2, EIF1B, VWC2L, POR,
FAM227A, C10orf88, PPP2CA, PIP5K1C, ENSG00000218617, COX6A1, TMEM258, AC114488.3, NBR2, RNU7-27P, ENSG00000257800, DDX55, SDR39U1, ENSG00000233780, ENSG00000256372, TLE4, COPS7A, DCP1A, PNO1, AL163953.1, PDAP1, ELP6, ZBTB37, RPL9P14, ZSCAN9,
INTS5, RBM45, GLOD4, SNRPB, CDK7, INTS13, ENSG00000183308, GLRA1, METTL17, AC145285.6, AC127002.2, AP003306.1, SEMA4C, DSP, SLC25A42, AC083880.1, ZNF326, RPL13A, RPL8, ORC2, HILPDA-AS1, ENSG00000259943, GSTA4, LOC105371430, HILPDA,
ENSG00000244480, SMG7, CORO7, CGRRF1, GNG4, ZNF594-DT, C20orf96, CYB5R4, LARP1, GRB7, PSTK, STX18, ENSG00000260233, AC009495.3, TK1, CENPO, TPT1, ANKS4B, LRRC8E, FGA, COG8, DMGDH, MLLT3, CRB1, ESR2,
WNK4, HEG1, SOD2, MPP1, H4C5, HMGXB3, AC008440.3, RREB1, GTF2H4, ENO1, AMBP, CAMSAP2, WDR38, CFAP61, CCN2, MUC12-AS1, DCTN6, APOA2, PTRH2, ENSG00000259579, ESYT2, SUPT7L, GPX2, RAPGEF6, ENSG00000258728,
EEF1AKMT2, ALDH3A2, ASPSCR1, PEX3, AL034428.1, ARHGEF2, RPL27A, ATXN2L, TBC1D19, PCIF1, OCIAD1, ENSG00000196295, SFXN5, MLH1, ENSG00000261242, SELENOP, PXN-AS1, AJ009632.2, ENSG00000235020, RNF138, SLC27A5, DGKA, TACO1, GSTCD, AC114956.3,
SNRPA1, KNTC1, TYW1, ZNF318, FNTB, PRKCSH, VTI1A, USP38, PPP1CC, C8A, DPP9, LINC01703, RNASEH2B, ABCC5, BLTP2, LINC01101, ENSG00000260000, RBFOX2, ENSG00000140650, ARSF, NFIX, CXXC1, LIAT1, HNRNPD, RTTN,
ESPL1, ENSG00000278965, ZBED5, FITM2, DNAJB1, SLC7A6, ENSG00000277602, MDH1, AC025262.1, RNVU1-15, FBXO33, PTRHD1, AC124067.4, UGGT1, SUMF2, GAR1, SSBP1, ENSG00000273345, SH3YL1, EVI5, AC012313.9, NRP1, SLC38A10, CLDN14, RPL23A,
RER1, AC242426.2, MSH5-SAPCD1, SNORD42B, ENSG00000237601, RPL27, C11orf91, AC005921.2, TNPO1, LDLRAD4, ENSG00000258186, ZFP91, SRCAP, UQCRC1, NPM1, AC008572.1, TARS2, SEC22B, SUN3, GDF15, HUS1, CMC2, TMA7, MYH9, FMC1-LUC7L2,
LOC127814295, EPM2AIP1, TTC3, ZNF250, CAAP1, MRPL20, ALAS1, DEAF1, SP5, TMEM267, ENSG00000259641, RNF111, MRPL57, SCUBE1, C2CD2L, FBXO38, NUP210L, ENSG00000215838, CIDECP1, SIRT6, AMBRA1, TRMT1L, PSMC2, TRMT61B, STAM2,
AL390294.1, H3-3B, HM13, MRPL16, SPATA1, ENSG00000272677, ENSG00000236269, C3orf38, COMMD1, ENSG00000259750, FBXO34, MED8, ATP2B4, TMED4, DENND4A, ENSG00000279140, RPLP0, AC073283.2, TMEM101, PIPOX, HERC1, ARSB, WDR25, PKM, SZT2,
PCM1, RCAN1, ALG1L1P, LOC124900322, TLE3, AGAP1-IT1, UBE2D3, SLC25A23, CCNG2, PAM16, NT5C3A, CHMP4B, SRSF2, DAGLB, PTP4A2, TMCO6, GATC, M6PR, MRPS15, BRCA1, ZNRD2, CISD2, TFRC, IQGAP1, CCDC126,
SEC23B, RPLP1, RAD51, TDRD3, SEC14L5, OAZ2, DNAJB12, MMADHC, MIA2, GNS, MPV17L2, STMN3, ENSG00000224467, RASSF5, ZMPSTE24, MASP1, ENSG00000273701, AC073842.2, RNF19B, AC009093.4, MMACHC, SYBU, SORT1, COG3, RGS20,
TTI2, KLHL9, CXCL2, LRIG1, ENSG00000227482, NAIF1, MDC1, PHF8, TEFM, EIF2S1, TOR1AIP1, AC133552.5, NLN, SLC11A2, GALK2, TESK2, DSTYK, SYPL1, HMGB1, ENSG00000235494, PSMD3, CSTF1, TPRG1L, N4BP1, MGST2,
AKAP9, TBL1X, TENT5A, MIR3189, LOC107984948, IL1RN, A2M, TIPARP, RETSAT, ENSG00000235790, ALDH9A1, HTR5A, C14orf119, SH2B1, COX18, UGT2B10, HMGB3P22, TAF1, UNC50, AGPAT1, AC055717.2, AC145285.3, PCGF1, NAPA, ENSG00000228175,
TIMELESS, TBC1D22B, LARP7, RPL34P29, LINC01270, AC083900.1, PRKCI, SNX17, CAGE1, HYPK, UBE3C, SNAPIN, IDH1-AS1, ANKRD24, TFF1, NFAT5, TMEM248, HRG, CSAD, ASB1, TIGD6, GTPBP3, BPHL, CCT4, DSP-AS1,
NFE2L2, RXRB, DCTN6-DT, AHI1, SRI, CHMP7, NBR1, VARS1, ENSG00000257878, ENSG00000267340, AL158152.2, GGA1, LOC124900476, UTRN, MRPL44, AL592402.1, CCDC51, AL356310.1, AC111149.2, ENSG00000259467, SEPTIN2, ENSG00000275634, TPH2, ENSG00000215409, NLGN1,
TBC1D17, PCK1, NDUFAF1, RASSF4, AKT1S1, LOC124906194, MAPK8IP2, MRPS31P5, ASB16-AS1, ENSG00000230647, SH2D6, LRRC42, AHI1-DT, ENSG00000223734, EIF2AK4, TMEM52, ABCC4, HMGN2, CDKL3, YWHAEP7, NCOA3, CBX1, SLC13A3, NDUFS2, ENSG00000248275,
ODAD3, KAZALD1-DT, SWT1, ZCWPW1, ID2-AS1, GALT, STAT3, NEURL2, YIF1A, DLC1, SESN3, ENSG00000246250, ZMYM1, PLXNB1, EIF4E2, CDK5RAP1, WEE2-AS1, SCRT1, LINC00242, KYAT3, TRIM52, ZNF484, MRPS27, MSX2, MAP3K5,
ENSG00000223478, CYP2R1, CASC11, TMEM217, CCDC137, FANCD2, FUT5, THAP7-AS1, LINC00886, MIR3912, AFP, SFI1, KLHL27, GCHFR, PLEKHA6, AMACR, RPL23, NBN, CYP7A1, RN7SK, SEH1L, POLK, ENSG00000259522, ENSG00000272195, GALNT3,
CDC73, HLA-DMA, FZD3, TFF3, SSTR5-AS1, RNF149, AC121757.1, TTC32, AANAT, NPPA-AS1, ACO2, CFAP65-AS1, ENSG00000188002, CCDC59, MIX23, AHCTF1, MIR7-3, AL050320.1, CATSPERG, IDH1, LINC-PINT, MIR7-3HG, LINC02097, ENSG00000262772, EFNA1,
PARK7, SLC25A12, LINC01820, ALS2CL, GPATCH11, CAPZA2, AC004771.4, RPS7, NUP153, TAF6L, C19orf38, U2AF2, COX19, RAB27B, COPS2, NBPF1, AGT, AC008592.2, RGS5, AL360012.1, PPP2R3B, ENSG00000255073, TRIM44, ENSG00000197099, RAD51-AS1,
DUSP6, BCL9, RAB31, ADH4, ZBTB10, MRPS34, UBE2M, AFG1L, SNORD2, RPL5, TACR1-AS1, SARM1, HNMT, OSBPL6, ZNF106, PCBP2, USPL1, USF3, CCDC191, TBC1D23, GAR1-DT, POU6F2, ENSG00000225650, PLPBP, SERPINA11,
MIF, HYAL4, ENO1-AS1, EIF2AK1P1, PPP2R5E, RNF220, TMEM39A, SKA3, HEMK2, ZDHHC12, NR1D1, SETD5, ENSG00000245552, AC242426.3, RAET1K, AURKA, SLC13A5, ENSG00000238150, SCAPER, AP1S3, ZYX, AC012676.3, TANK, TIMM22, DAAM1,
ENSG00000272617, MTF2, TECR, SPECC1, LCAT, FGFR1OP2, DDX19B, SFN, CNOT8, USP53, ALDH6A1, ENSG00000259699, ZNF384, MTAP, AP001160.2, KIAA1217, EXOSC10, GATAD2A, COA5, AL138966.2, AJUBA, NFKBIB, ZBTB40, LTBP3, ENSG00000244560,
ENSG00000267858, KAZALD1, RSPH3, MIA2-AS1, OLFM1, PEAK1, ENSG00000226580, GLT8D1, LGMN, SMARCD2, AC090229.1, ENSG00000179362, ELMOD3, NCOR1, AL589990.1, BARHL1, ABCF3, FADS1, METTL13, DCAF7, SMIM13, SORBS2, LMO7, ZNF594, SF3A3,
CCDC192, RCN1, CNOT4, EEPD1, ATAD3A, CTSA, NIP7, AC005537.1, BDH1, ZNF592, TMEM18, NUS1, ENSG00000238085, ZKSCAN2, ZNF341-AS1, TRIAP1, ACAT2, STX3, RGN, LIN52, WDPCP, ELF2, HK1, SCFD1, LPCAT3,
ADAP2, TRAPPC3, LPXN, ITGB5, EPS8L2, ENSG00000281348, JARID2-AS1, COX15, PLD1, GEMIN5, MDP1, RPL9P12, ZNF23, ENSG00000213946, SRC, SORBS3, RAD54B, VNN3P, GORASP2, ENSG00000242198, DCXR-DT, RIOK1, TUFM, SLC16A13, DNAJC2,
MSH5, SF3B5, AHSG, G3BP1, NDC1

Factor: HHEX (hematopoietically expressed homeobox)
